Gene list: autonomic nervous system development
Species: Homo sapiens
Database: Harmonizome dataset GO Biological Process Annotations 2023
Description: The process whose specific outcome is the progression of the autonomic nervous system over time, from its formation to the mature structure. The autonomic nervous system is composed of neurons that are not under conscious control, and is comprised of two antagonistic components, the sympathetic and parasympathetic nervous systems. The autonomic nervous system regulates key functions including the activity of the cardiac (heart) muscle, smooth muscles (e.g. of the gut), and glands. (Gene Ontology, GO_0048483)
Link: http://amigo.geneontology.org/amigo/term/GO_0048483
Set type: biological process
Association: gene-biological process associations from curated gene annotations
Measurement: association by literature curation

Genes (17):
- ASCL1 (achaete-scute family bHLH transcription factor 1)
- EDNRB (endothelin receptor type B)
- FN1 (fibronectin 1)
- GATA3 (GATA binding protein 3)
- GDNF (glial cell derived neurotrophic factor)
- KIF26A (kinesin family member 26A)
- NELL1 (neural EGFL like 1)
- NF1 (neurofibromin 1)
- NTRK1 (neurotrophic receptor tyrosine kinase 1)
- PHACTR4 (phosphatase and actin regulator 4)
- PHOX2B (paired like homeobox 2B)
- SEMA3A (semaphorin 3A)
- SOX10 (SRY-box transcription factor 10)
- SOX11 (SRY-box transcription factor 11)
- SOX4 (SRY-box transcription factor 4)
- SOX8 (SRY-box transcription factor 8)
- TFAP2B (transcription factor AP-2 beta)
